# synaptic vesicle exocytosis

Organism: Gallus gallus
Source: Gene Ontology annotations
Aspect: biological process
Evidence codes: IBA biological aspect of ancestor; IEA electronic annotation

Fusion of intracellular membrane-bounded vesicles with the pre-synaptic membrane of the neuronal cell resulting in release of neurotransmitter into the synaptic cleft.

Genes annotated directly (2):
- CPLX1 (complexin 1): involved in, IBA; IEA
- CPLX3 (complexin 3): involved in, IBA; IEA

Genes annotated directly: involved in, IBA (4):
- CPLX2 (complexin 2)
- CPLX4 (complexin 4)
- LOC769223 (complexin-3-like)
- RAB3A (RAB3A, member RAS oncogene family)

Genes annotated directly: involved in, IEA (5):
CADPS, CADPS2, LOC415414, SNAP25, STX1A

Further genes annotated to more specific terms (23):
- A0A8V0Y343
- A0A8V1AB59
- DOC2B (double C2 domain beta)
- OTOF (otoferlin)
- RIMS1 (regulating synaptic membrane exocytosis 1)
- RIMS2 (regulating synaptic membrane exocytosis 2)
- RIMS3 (regulating synaptic membrane exocytosis 3)
- RIMS4 (regulating synaptic membrane exocytosis 4)
- RPH3A (rabphilin 3A)
- RPH3AL (rabphilin 3A-like (without C2 domains))
- SNAP29 (synaptosome associated protein 29)
- STX11 (syntaxin 11)
- STX19 (syntaxin 19)
- STXBP1 (syntaxin binding protein 1)
- SV2A (synaptic vesicle glycoprotein 2A)
- SYT1 (synaptotagmin 1)
- SYT11 (synaptotagmin 11)
- SYT13 (synaptotagmin 13)
- SYT4 (synaptotagmin 4)
- SYT7 (synaptotagmin VII)
- SYT8 (synaptotagmin 8)
- SYT9 (synaptotagmin IX)
- UNC13A (unc-13 homolog A)

Identifier: GO:0016079
Parent terms: is a regulated exocytosis; is a establishment of localization in cell; is a vesicle-mediated transport in synapse; is a signal release from synapse; part of neurotransmitter secretion; part of synaptic vesicle cycle
Child terms with annotated genes: synaptic vesicle priming (13); synaptic vesicle fusion to presynaptic active zone membrane (4); calcium ion-regulated exocytosis of neurotransmitter (3); calcium-dependent activation of synaptic vesicle fusion (11)
